DGIdb Drug Targets 2026
Organism: Homo sapiens
Source: Harmonizome
Sets of proteins targeted by drugs by data aggregation

ACEMETACIN: PTGS1, PTGS2
MI-1148: FURIN
DIAPEP-277: HSPD1
SIPONIMOD: S1PR1, S1PR3, S1PR5, S1PR4, CYP2C9
BAMINERCEPT: TNFSF14, LTB, LTA
VALINOMYCIN: SST
  A twelve-membered cyclodepsipeptide composed of three repeating D-alpha-hydroxyisovaleryl-D-valyl-L-lactoyl-L-valyl units joined in sequence. An antibiotic found in several Streptomyces strains. (Chemical Entities of Biological Interest Ontology, CHEBI_28545)
[35S]ACPPB: SLC6A9
TD-8954: HTR4
CIPROFIBRATE: PPARA, JUN, MPHOSPH8
CM-272: DNMT1, EHMT2
ALPHA-ENDOSULFAN: NFE2L2
MRS2298: P2RY1
INNO-305: WT1
[3H]NLX-112: HTR1A
BUTEIN: ITGB2, POLK
  A chalcone that is (E)-chalcone bearing four additional hydroxy substituents at positions 2', 3, 4 and 4'. (Chemical Entities of Biological Interest Ontology, CHEBI_3237)
EXAMPLE 10 [CN110740999A]: EGFR
NGX-267: CHRM1
DEXIBUPROFEN: COX8A, PTGS2, PTGS1, TARDBP
ZIMELDINE: DRD1
RO116-9132/238: CCR3
DIZOCILPINE: GRIN2A, GRIN1, GRIN2D, GRIN2C, GRIN2B, CBX1
  An organic tricyclic compound that has formula C16H15N. (Chemical Entities of Biological Interest Ontology, CHEBI_34725)
MECLOCYCLINE SULFOSALICYLATE: MRPL36, RPSA
ASP-8477: KDR
BUCLADESINE: CYP2D6
  A 3',5'-cyclic purine nucleotide that is the 2'-butanoate ester and 6-N-butanoyl derivative of 3',5'-cyclic AMP. (Chemical Entities of Biological Interest Ontology, CHEBI_50095)
[3H]DIPRENORPHINE: OPRD1, OPRK1
DIAZIRINE: TOP2A
RGI-7000: CD1D
JBJ-04-125-02: EGFR
RADICICOL: HSP90AB1, NTRK1, HSP90AA1
  An antifungal macrolactone antibiotic, obtained from Diheterospora chlamydosporia and Chaetomium chiversii that inhibits protein tyrosine kinase and heat shock protein 90 (Hsp90). (Chemical Entities of Biological Interest Ontology, CHEBI_556075)
HARMALOL HYDROCHLORIDE: HSD17B10
